Medial deviation of the foot
Homo sapiens, Human Phenotype Ontology gene annotations

Identifier: HP:0008082
Parent terms: is a Abnormal foot morphology

Genes with this phenotype in their diseases (1):
- CANT1 (calcium activated nucleotidase 1): Desbuquois dysplasia 1 (OMIM:251450)
